# SHORT STATURE, DAUBER-ARGENTE TYPE

Organism: Rattus norvegicus
Source: Rat Genome Database disease ontology annotations
Evidence codes: ISO sequence orthology

This disease is characterized by progressive postnatal growth failure, moderate microcephaly, thin long bones, and mildly decreased bone density. Patients have elevated circulating levels of total IGF1 due to impaired proteolysis of IGFBP3 and IGFBP5, resulting in reduced free IGF1.

Genes annotated directly (1):
- Pappa2 (pappalysin 2): ISO from OMIM; ISO from ClinVar PMID:25741868

Identifier: DOID:9005722
Synonyms: PAPPA2-RELATED CONDITION; SSDA
Parent terms: is a Dwarfism
